# positive regulation of intracellular mRNA localization

Organism: Rattus norvegicus
Source: Gene Ontology annotations
Aspect: biological process
Evidence codes: IMP mutant phenotype; ISO sequence orthology; ISS sequence or structural similarity

Any process that activates or increases the frequency, rate or extent of intracellular mRNA localization.

Genes annotated directly (3):
- Zfp36 (zinc finger protein 36): involved in, ISS; ISO
- Dhx36 (DEAH-box helicase 36): involved in, IMP PMID:23651854
- Zfp36l1 (zinc finger protein 36, C3H type-like 1): involved in, ISS; ISO

Identifier: GO:1904582
Synonyms: positive regulation of establishment and maintenance of intracellular RNA localization; positive regulation of intracellular mRNA localisation; positive regulation of mRNA localization, intracellular; up regulation of establishment and maintenance of intracellular RNA localization; up regulation of intracellular mRNA localisation; up regulation of intracellular mRNA localization
Parent terms: is a positive regulation of biological process; is a regulation of intracellular mRNA localization
Regulates: positively regulates intracellular mRNA localization
